Organism: Drosophila melanogaster
Source: FlyEnrichr library GO Biological Process 2018
Set type: genes annotated to a Gene Ontology biological process

Genes (21):
- Blm (Bloom syndrome helicase)
- Brca2 (BRCA2, DNA repair associated)
- Caf1-180 (Chromatin assembly factor 1, p180 subunit)
- Dark (Death-associated APAF1-related killer)
- Debcl (Death executioner Bcl-2)
- Drice (Death related ICE-like caspase)
- hpo (hippo)
- Mnn1 (Menin 1)
- mof (males absent on the first)
- okr (okra)
- p53 (p53)
- Rad9 (Rad9)
- RecQ5 (RecQ5 helicase)
- rpr (reaper)
- sav (salvador)
- skl (sickle)
- spel1 (spellchecker1)
- spn-A (spindle A)
- spn-D (spindle D)
- wts (warts)
- Wwox (WW domain containing oxidoreductase)

Set: response to ionizing radiation (GO:0010212)
